# positive regulation of cell adhesion

Organism: Homo sapiens
Source: Gene Ontology annotations
Aspect: biological process
Further genes annotated only to more specific terms: 379
Evidence codes: IBA biological aspect of ancestor; IC inferred by curator; IDA direct assay; IEA electronic annotation; IGI genetic interaction; IMP mutant phenotype; ISS sequence or structural similarity; NAS non-traceable author statement; TAS traceable author statement

Any process that activates or increases the frequency, rate or extent of cell adhesion.

Genes annotated directly (53):
- ADAM8 (ADAM metallopeptidase domain 8): involved in, ISS
- ADGRG1 (adhesion G protein-coupled receptor G1): involved in, IDA PMID:21349848
- ATM (ATM serine/threonine kinase): involved in, ISS; IEA
- AZU1 (azurocidin 1): involved in, IDA PMID:12826073
- C1QBP (complement C1q binding protein): involved in, IMP PMID:20810993
- CCL5 (C-C motif chemokine ligand 5): involved in, IDA PMID:10910894
- CCR7 (C-C motif chemokine receptor 7): involved in, IC PMID:15569314
- CHRD (chordin): involved in, IDA PMID:16449796
- CXCL12 (C-X-C motif chemokine ligand 12): acts upstream of or within, IDA PMID:23620790
- DSG2 (desmoglein 2): involved in, IMP PMID:38395410
- DUSP26 (dual specificity phosphatase 26): involved in, IMP PMID:19043453
- EPB41L4B (erythrocyte membrane protein band 4.1 like 4B): involved in, IMP (occurs in keratinocyte) PMID:23664528; IBA
- EPB41L5 (erythrocyte membrane protein band 4.1 like 5): involved in, IBA
- EPHA4 (EPH receptor A4): involved in, IMP PMID:22996586
- ERBB2 (erb-b2 receptor tyrosine kinase 2): involved in, IDA PMID:7556068
- FRMD5 (FERM domain containing 5): involved in, IMP PMID:25448675; IBA
- FUT7 (fucosyltransferase 7): involved in, IMP PMID:10386892
- HYAL1 (hyaluronidase 1): involved in, IMP PMID:20473947
- IBSP (integrin binding sialoprotein): involved in, IMP PMID:24103036
- IL12A (interleukin 12A): involved in, IDA PMID:7903063
- IL12B (interleukin 12B): involved in, IDA PMID:7903063
- ITGAV (integrin subunit alpha V): involved in, IDA PMID:10708943
- LAMA1 (laminin subunit alpha 1): involved in, NAS PMID:3794389
- LAMA2 (laminin subunit alpha 2): involved in, NAS PMID:3794389
- LAMB1 (laminin subunit beta 1): involved in, NAS PMID:3794389
- LAMB2 (laminin subunit beta 2): involved in, NAS PMID:3794389
- LAMC1 (laminin subunit gamma 1): involved in, NAS PMID:3794389
- MDK (midkine): involved in, IDA PMID:12084985
- MIR128-1 (microRNA 128-1): involved in, IGI with EPHB2 PMID:23835497
- MIR519D (microRNA 519d): acts upstream of, IDA (part of positive regulation of epithelial to mesenchymal transition) PMID:29093007
- NID1 (nidogen 1): involved in, NAS PMID:3794389
- NRG1 (neuregulin 1): involved in, IDA PMID:7556068
- P4HB (prolyl 4-hydroxylase subunit beta): involved in, IMP (occurs in bone marrow cell) PMID:24415753
- PKP3 (plakophilin 3): involved in, IMP PMID:24124604
- PPP3CA (protein phosphatase 3 catalytic subunit alpha): involved in, IMP PMID:21785830
- PRKCA (protein kinase C alpha): involved in, IMP PMID:11909826
- PRKD2 (protein kinase D2): involved in, IMP PMID:17951978
- PRSS2 (serine protease 2): involved in, TAS PMID:12731883
- PTPRJ (protein tyrosine phosphatase receptor type J): involved in, IMP PMID:21091576
- RHOD (ras homolog family member D): involved in, IMP PMID:23087206
- SAA1 (serum amyloid A1): involved in, IDA PMID:11830469; NAS PMID:7561109; IDA PMID:9252455
- SFN (stratifin): involved in, IMP PMID:24124604
- STX3 (syntaxin 3): involved in, IMP PMID:21720706
- STX4 (syntaxin 4): involved in, IMP PMID:21720706
- TFE3 (transcription factor binding to IGHM enhancer 3): involved in, IMP PMID:21209915
- TGM2 (transglutaminase 2): involved in, ISS; IEA
- TMEM102 (transmembrane protein 102): acts upstream of or within, IDA PMID:23620790 | involved in, IEA
- TNF (tumor necrosis factor): involved in, IMP PMID:23892569
- TNFRSF18 (TNF receptor superfamily member 18): involved in, IMP PMID:23892569; IBA
- TNFSF18 (TNF superfamily member 18): involved in, IMP PMID:23892569; IEA
- TPM1 (tropomyosin 1): involved in, ISS PMID:17721995
- VEGFA (vascular endothelial growth factor A): involved in, IDA PMID:19674970
- ZFHX3 (zinc finger homeobox 3): involved in, ISS

Genes annotated directly: involved in, IEA (5):
- BAG4 (BAG cochaperone 4)
- CD63 (CD63 molecule)
- ITGA2 (integrin subunit alpha 2)
- TEK (TEK receptor tyrosine kinase)
- THY1 (Thy-1 cell surface antigen)

Complexes and other annotated entities (3):
- Laminin221-nidogen complex: involved in, NAS PMID:3794389
- Laminin111-nidogen complex: involved in, NAS PMID:3794389
- Laminin211-nidogen complex: involved in, NAS PMID:3794389

Identifier: GO:0045785
Synonyms: up regulation of cell adhesion; up-regulation of cell adhesion; upregulation of cell adhesion
Parent terms: is a regulation of cell adhesion; is a positive regulation of cellular process
Regulates: positively regulates cell adhesion
Child terms with annotated genes: positive regulation of cell-substrate adhesion (110); positive regulation of cell-cell adhesion (294); positive regulation of cell adhesion mediated by integrin (21); positive regulation of cell adhesion involved in sprouting angiogenesis (1)
